Organism: Homo sapiens
Source: Human Phenotype Ontology gene annotations
Further genes annotated only to more specific terms: 718

Genes with this phenotype in their diseases (3):
- CSF2RA (colony stimulating factor 2 receptor subunit alpha): Hereditary pulmonary alveolar proteinosis (ORPHA:264675, very frequent)
- CSF2RB (colony stimulating factor 2 receptor subunit beta): Hereditary pulmonary alveolar proteinosis (ORPHA:264675, very frequent)
- HLA-DRB1 (major histocompatibility complex, class II, DR beta 1): Autoimmune pulmonary alveolar proteinosis (ORPHA:747, frequent)

Phenotype: Abnormal circulating protein concentration
An abnormal level of a circulating protein in the blood.
Identifier: HP:0010876
Synonyms: Abnormal circulating protein level; Abnormality of circulating protein level
Parent terms: is a Abnormal circulating organic compound concentration
Child terms with annotated genes: Hyperproteinemia (1); Hypoproteinemia (18); Hyperpepsinogenemia I (1); Abnormal kinin-kallikrein system component activity (1); Abnormal circulating enzyme concentration (337); Abnormal circulating albumin concentration (131); Abnormal circulating haptoglobin concentration (18); Abnormal circulating apolipoprotein concentration (10); Abnormal circulating thyroglobulin concentration (25); Abnormal circulating C-peptide concentration (22); Elevated circulating CEA concentration (2); Elevated circulating mucin 16 concentration (1); Abnormal circulating retinol-binding protein concentration (1); Abnormal circulating insulin-like growth factor-binding protein acid labile subunit concentration (3); Abnormal circulating beta-CTX concentration (5); Abnormal circulating hepcidin concentration (5); Decreased circulating alpha-1-antitrypsin concentration (1); Elevated circulating surfactant protein concentration (1); Abnormal circulating globulin concentration (14); Abnormal circulating C-reactive protein concentration (93); Elevated circulating CCL18 concentration (2); Elevated circulating osteopontin concentration (4); Abnormal circulating ceruloplasmin concentration (9); Elevated circulating serum amyloid A concentration (2); Elevated circulating myoglobin concentration (1); Abnormal circulating prealbumin concentration (6); Elevated circulating sCD25 concentration (3); Decreased circulating prekallikrein concentration (1); Abnormal circulating thyroxine-binding globulin concentration (1); Abnormal circulating ferritin concentration (60); Abnormal circulating alpha-fetoprotein concentration (28); Abnormal circulating glucose-6-phosphate dehydrogenase concentration (2); Abnormal circulating amylase concentration (8); Elevated circulating sFASL concentration (3); Decreased circulating corticosteroid-binding globulin concentration (1); Elevated circulating calprotectin concentration (4); Abnormal circulating proANP concentration (13); Decreased circulating NT-proANP concentration (1); Elevated circulating PINP concentration (1); Decreased circulating progranulin concentration (1)
